MP_ABNORMAL_PLATELET_VOLUME
Mus musculus, MSigDB 2026.2.Mm, Mammalian Phenotype Ontology

anomaly in the content of platelet cells over normal

Exact source: MP:0002586

Members (258):
Parp12, Cnot6l, Ceacam5, Bcorl1, Ethe1, Cul4a, Zdhhc5, Gnl1, Vwf, Dhx9, Gpsm2, Trex1, Acbd5, Pla2g2f, Faah, Tcf7l2, Tmem62, Xrcc5, Tardbp, Mpz, Etv4, Klhl5, Tcf25, Erln, Pes1,
Herc1, Dnpep, Uchl4, Zswim1, Fbxl19, Lepr, C2cd4b, Limd1, Abi3bp, Tnip1, Rnf114, Crppa, Jak1, Tox2, Gp1bb, Cxcl17, Grin2b, Lratd2, Abcc2, Abcg5, Edem1, Alox5, Nudt19, Nsg1, Pbrm1,
Gtf2ird1, Rnaseh2a, Rgs9, Rasgrp3, Cct3, Tpo, Eif2a, Zscan10, Snx14, Slfn14, Rtp4, Aopep, Gtf2e2, Rit1, Stra6l, Slc24a3, Cyba, Snca, Mtmr1, Polb, Wdr1, Camkmt, Ptp4a2, Ireb2, Ppil6,
Zfp637, Usp16, Ahcyl1, Larp4b, Cyp27a1, Man2a1, Trim9, Ctso, Chd2, Cd300a, Pde10a, Klf7, Trappc9, Atp2a2, Cbx6, Emcn, Clcn1, Abcg8, Selenok, Plcz1, Rab23, Fbxo25, Trdmt1, Phf20l1, Ampd2,
Atg4b, Dynlrb2, Baz1a, Ssc5d, Micu1, Kdm1a, Oprl1, Bin2, Atp6v1d, Defb14, Mpig6b, Ampd1, Nhp2, Prkaa2, Cog6, Grm7, Thpo, Mir142, Wac, Uqcrq, Zcchc17, Arpc1b, Larp1, Mpl, Id3,
Jak2, Fbxl20, Dbn1, Ckb, Tuba4a, Capza1, Rhpn1, Duoxa2, Pdlim7, Ptprs, Add1, Btbd3, Elovl5, Stk10, Cisd1, Arhgap30, Capza2, Gcnt1, Trmt2a, Mmp13, Chrac1, Gsk3a, Pdlim1, Hnrnph1, Tnks,
Marchf6, Tomt, Cavin3, Tut4, Grp, Sytl1, Hipk3, Ppp3cc, Msi2, Ncf2, Tceal9, Il18rap, Arhgap10, Fndc9, Gp1ba, Fer, Tbc1d22a, Polr3a, Foxp3, Jade3, Stim1, Usp15, Rnf4, Peds1, Jmjd6,
Ppia, Lpin2, Plpp6, Hs3st3a1, Slc29a3, Ehmt1, Rasa3, Mtmr2, Trabd2b, Irgm1, Sgms1, C1galt1, Pik3c2a, Pld1, Gemin5, Lyn, Uchl1, Dpp9, Mgll, Kcnj10, Stard10, Shmt1, Atf2, Hbs1l, Stk26,
Grn, Usp32, Trappc2l, Cul9, Magix, Golph3, Gata1, Mfsd1, Nfe2l2, Acmsd, Kit, 4930404H24Rik, St3gal4, Mllt6, Cpt1a, Prkab1, Polr3d, Scn4a, Rest, Rabggta, Mettl23, Hmgb1, Nbeal2, Chsy3, Rasgrp4,
Fbn1, Sdr9c7, Arvcf, Entpd1, Ly6g6d, Rnf168, Pum2, Tagln2, Ctsz, Zfpm1, Pdzd8, Strbp, Tmem240, Syncrip, Prkab2, Trappc10, Gp9, Arhgef3, Pink1, Tpm4, Catip, Gpr17, Sik3, Fbxo36, Sdc4,
Rtn4, Samd9l, Cbx5, Alkbh8, Edc3, Runx1, Gt(ROSA)26Sor, Ube2d1
